microRNA set: negative regulation of smooth muscle cell proliferation
Species: Homo sapiens
Database: miEAA, miRPathDB GO Biological process mature

microRNAs (22):
hsa-miR-29a-3p, hsa-miR-548m, hsa-miR-133a-3p, hsa-miR-5571-5p, hsa-miR-519e-3p, hsa-miR-10b-5p, hsa-miR-145-5p, hsa-miR-6826-5p, hsa-miR-524-5p, hsa-miR-3658, hsa-miR-301a-5p, hsa-miR-520d-5p, hsa-miR-4464, hsa-miR-503-3p, hsa-miR-152-3p, hsa-miR-29b-3p, hsa-miR-130a-3p, hsa-miR-148a-3p, hsa-miR-148b-3p, hsa-miR-515-3p, hsa-miR-182-5p, hsa-miR-23a-3p
